microRNA set: GGAGAUC
Species: Homo sapiens
Database: miEAA, miRBase Seed family mature

microRNAs (1):
hsa-miR-4683
